testis epithelium
Mus musculus, Alliance of Genome Resources curated wild-type expression

Identifier: EMAPA:38129
Parent terms: part of testis
Child terms with annotated genes: coelomic epithelium of testis (79); surface epithelium of testis (2)
Aspect: anatomical structure

Genes expressed here (3):
- Clu (clusterin): (TS24, RNA in situ) PMID:8354695; (TS26, RNA in situ) PMID:8354695; 1 more
- Bsg (basigin): (TS23, RNA in situ) PMID:9639355
- Mrtfb (myocardin related transcription factor B): (TS21, RNA in situ) PMID:12397177; (TS23, RNA in situ) PMID:12397177

Further genes annotated to more specific terms (80):
- Pdgfra (platelet derived growth factor receptor, alpha polypeptide)
- Col3a1 (collagen, type III, alpha 1)
- Ano1 (anoctamin 1, calcium activated chloride channel)
- Gja1 (gap junction protein, alpha 1)
- Rarres2 (retinoic acid receptor responder (tazarotene induced) 2)
- Col6a1 (collagen, type VI, alpha 1)
- Hpgd (hydroxyprostaglandin dehydrogenase 15 (NAD))
- Gata4 (GATA binding protein 4)
- Meg3 (maternally expressed 3)
- Id1 (inhibitor of DNA binding 1, HLH protein)
- Lrrc40 (leucine rich repeat containing 40)
- Gng2 (guanine nucleotide binding protein (G protein), gamma 2)
- Nphp1 (nephronophthisis 1 (juvenile) homolog (human))
- Lhx9 (LIM homeobox protein 9)
- Sfrp2 (secreted frizzled-related protein 2)
- Myh11 (myosin, heavy polypeptide 11, smooth muscle)
- Lims1 (LIM and senescent cell antigen-like domains 1)
- Col5a2 (collagen, type V, alpha 2)
- Krt18 (keratin 18)
- Edf1 (endothelial differentiation-related factor 1)
- Mmp2 (matrix metallopeptidase 2)
- Aadac (arylacetamide deacetylase)
- Mest (mesoderm specific transcript)
- Unc5cl (unc-5 family C-terminal like)
- Ndufa11 (NADH:ubiquinone oxidoreductase subunit A11)
- Cyp51 (cytochrome P450, family 51)
- Usp39 (ubiquitin specific peptidase 39)
- Arl1 (ADP-ribosylation factor-like 1)
- Emilin1 (elastin microfibril interfacer 1)
- Chchd2 (coiled-coil-helix-coiled-coil-helix domain containing 2)
- Mfap4 (microfibrillar-associated protein 4)
- Rspo1 (R-spondin 1)
- Tgfb1i1 (transforming growth factor beta 1 induced transcript 1)
- Mir124a-1 (microRNA 124a-1)
- Mir124a-3 (microRNA 124a-3)
- Tgfbr3 (transforming growth factor, beta receptor III)
- Col18a1 (collagen, type XVIII, alpha 1)
- Slc3a1 (solute carrier family 3, member 1)
- Igfbp2 (insulin-like growth factor binding protein 2)
- Tpm3 (tropomyosin 3, gamma)
- Mir124a-2 (microRNA 124a-2)
- Hmga2 (high mobility group AT-hook 2)
- Krt14 (keratin 14)
- Wrn (Werner syndrome RecQ like helicase)
- Spry2 (sprouty RTK signaling antagonist 2)
- Ltbp1 (latent transforming growth factor beta binding protein 1)
- Mynn (myoneurin)
- Man1a2 (mannosidase, alpha, class 1A, member 2)
- Arx (aristaless related homeobox)
- Ykt6 (YKT6 v-SNARE homolog (S. cerevisiae))
- Cdh4 (cadherin 4)
- Tshz3 (teashirt zinc finger family member 3)
- Snrnp70 (small nuclear ribonucleoprotein 70 (U1))
- Elavl1 (ELAV like RNA binding protein 1)
- Ddr2 (discoidin domain receptor family, member 2)
- Hax1 (HCLS1 associated X-1)
- Prickle2 (prickle planar cell polarity protein 2)
- Ska1 (spindle and kinetochore associated complex subunit 1)
- Limd2 (LIM domain containing 2)
- Cdh3 (cadherin 3)
- Cep83 (centrosomal protein 83)
- Macrod2 (mono-ADP ribosylhydrolase 2)
- Rbms2 (RNA binding motif, single stranded interacting protein 2)
- Myo15b (myosin XVB)
- Ccne2 (cyclin E2)
- Vldlr (very low density lipoprotein receptor)
- Poldip2 (polymerase (DNA-directed), delta interacting protein 2)
- Dkk1 (dickkopf WNT signaling pathway inhibitor 1)
- Riok2 (RIO kinase 2)
- Sh3bgrl (SH3-binding domain glutamic acid-rich protein like)
- Tcf21 (transcription factor 21)
- Krt8 (keratin 8)
- Sae1 (SUMO1 activating enzyme subunit 1)
- Fus (fused in sarcoma)
- Gnaq (guanine nucleotide binding protein, alpha q polypeptide)
- Tcn2 (transcobalamin 2)
- Bacc1 (BPTF associated chromatin complex component 1)
- Vim (vimentin)
- Igfbp7 (insulin-like growth factor binding protein 7)
- Nuf2 (NUF2, NDC80 kinetochore complex component)
